# Arp2/3 protein complex (GO:0005885)

Organism: Homo sapiens
Source: miEAA, GO Annotations indirect mature

microRNAs (224):
hsa-let-7i-5p hsa-miR-1-3p hsa-miR-103a-3p hsa-miR-106a-3p hsa-miR-106a-5p hsa-miR-106b-5p hsa-miR-107 hsa-miR-10a-5p hsa-miR-1200 hsa-miR-1202 hsa-miR-1233-5p hsa-miR-1237-5p hsa-miR-124-3p hsa-miR-1249-5p hsa-miR-1252-3p hsa-miR-125a-3p hsa-miR-125a-5p hsa-miR-1273h-5p hsa-miR-1275 hsa-miR-1305 hsa-miR-132-3p hsa-miR-1321 hsa-miR-133a-3p hsa-miR-135b-3p hsa-miR-149-3p
hsa-miR-149-5p hsa-miR-153-5p hsa-miR-154-3p hsa-miR-155-5p hsa-miR-15a-5p hsa-miR-15b-5p hsa-miR-16-5p hsa-miR-17-5p hsa-miR-183-3p hsa-miR-1914-3p hsa-miR-192-5p hsa-miR-195-5p hsa-miR-200b-3p hsa-miR-200c-3p hsa-miR-20a-5p hsa-miR-20b-5p hsa-miR-21-5p hsa-miR-215-5p hsa-miR-216b-5p hsa-miR-218-5p hsa-miR-219a-1-3p hsa-miR-22-3p hsa-miR-2278 hsa-miR-25-3p hsa-miR-2681-5p
hsa-miR-26b-5p hsa-miR-3074-3p hsa-miR-3074-5p hsa-miR-30a-5p hsa-miR-30b-3p hsa-miR-31-5p hsa-miR-3126-5p hsa-miR-3140-3p hsa-miR-3162-5p hsa-miR-3192-5p hsa-miR-3194-5p hsa-miR-335-3p hsa-miR-335-5p hsa-miR-33a-5p hsa-miR-33b-5p hsa-miR-3609 hsa-miR-3646 hsa-miR-3658 hsa-miR-3663-5p hsa-miR-3668 hsa-miR-3675-3p hsa-miR-3684 hsa-miR-3688-3p hsa-miR-3689a-3p hsa-miR-3689b-3p
hsa-miR-3689c hsa-miR-3690 hsa-miR-371a-5p hsa-miR-371b-5p hsa-miR-372-5p hsa-miR-373-5p hsa-miR-374c-5p hsa-miR-377-3p hsa-miR-378a-5p hsa-miR-380-5p hsa-miR-3924 hsa-miR-3934-5p hsa-miR-3941 hsa-miR-3972 hsa-miR-411-5p hsa-miR-423-5p hsa-miR-424-5p hsa-miR-4254 hsa-miR-4260 hsa-miR-4261 hsa-miR-429 hsa-miR-4294 hsa-miR-4310 hsa-miR-4324 hsa-miR-4422
hsa-miR-4452 hsa-miR-4476 hsa-miR-4488 hsa-miR-450a-2-3p hsa-miR-4510 hsa-miR-4524a-5p hsa-miR-4524b-5p hsa-miR-4534 hsa-miR-4645-5p hsa-miR-4651 hsa-miR-4653-3p hsa-miR-466 hsa-miR-4665-5p hsa-miR-4672 hsa-miR-4673 hsa-miR-4691-5p hsa-miR-4697-5p hsa-miR-4728-5p hsa-miR-4735-5p hsa-miR-4739 hsa-miR-4755-3p hsa-miR-4756-5p hsa-miR-4757-5p hsa-miR-4764-3p hsa-miR-4775
hsa-miR-4779 hsa-miR-4796-3p hsa-miR-4799-5p hsa-miR-487a-3p hsa-miR-495-5p hsa-miR-497-5p hsa-miR-5003-3p hsa-miR-5006-5p hsa-miR-5007-3p hsa-miR-503-5p hsa-miR-516a-3p hsa-miR-516b-3p hsa-miR-5194 hsa-miR-519d-3p hsa-miR-526b-3p hsa-miR-544b hsa-miR-545-5p hsa-miR-548a-3p hsa-miR-548ah-5p hsa-miR-548ar-3p hsa-miR-548az-3p hsa-miR-548az-5p hsa-miR-548e-3p hsa-miR-548f-3p hsa-miR-548n
hsa-miR-548t-5p hsa-miR-556-3p hsa-miR-5572 hsa-miR-5582-3p hsa-miR-5584-5p hsa-miR-563 hsa-miR-590-3p hsa-miR-608 hsa-miR-6083 hsa-miR-6127 hsa-miR-6129 hsa-miR-6130 hsa-miR-6131 hsa-miR-6133 hsa-miR-615-3p hsa-miR-616-5p hsa-miR-640 hsa-miR-646 hsa-miR-655-3p hsa-miR-671-5p hsa-miR-6716-5p hsa-miR-6736-3p hsa-miR-6738-5p hsa-miR-6744-3p hsa-miR-6749-3p
hsa-miR-6750-5p hsa-miR-6751-5p hsa-miR-6756-5p hsa-miR-6759-3p hsa-miR-6760-5p hsa-miR-6766-5p hsa-miR-6768-5p hsa-miR-6778-5p hsa-miR-6779-5p hsa-miR-6780a-5p hsa-miR-6782-5p hsa-miR-6785-5p hsa-miR-6790-3p hsa-miR-6792-3p hsa-miR-6797-5p hsa-miR-6799-5p hsa-miR-6803-5p hsa-miR-6821-3p hsa-miR-6822-5p hsa-miR-6828-5p hsa-miR-6832-5p hsa-miR-6834-5p hsa-miR-6838-5p hsa-miR-6843-3p hsa-miR-6846-5p
hsa-miR-6848-3p hsa-miR-6848-5p hsa-miR-6872-3p hsa-miR-6875-5p hsa-miR-6876-5p hsa-miR-6878-3p hsa-miR-6883-5p hsa-miR-7106-5p hsa-miR-7109-5p hsa-miR-7152-5p hsa-miR-7157-5p hsa-miR-7162-5p hsa-miR-758-5p hsa-miR-764 hsa-miR-765 hsa-miR-7852-3p hsa-miR-7977 hsa-miR-8076 hsa-miR-8084 hsa-miR-8485 hsa-miR-92a-3p hsa-miR-93-5p hsa-miR-95-5p hsa-miR-9500
